ROPN1L (Homo sapiens): relations recorded in curated interaction databases

ROPN1L interacts with AKAP14 (IntAct/BioGRID) [PMID 32296183]; AKAP3 (IntAct/BioGRID/HPRD) [PMID 11278869]; AKAP5 (IntAct/BioGRID) [PMID 32296183]; AKAP7 (IntAct/BioGRID) [PMID 32296183]; AKAP9 (IntAct/BioGRID) [PMID 26186194, 28514442]; APP (BioGRID) [PMID 21832049]; BEX2 (IntAct/BioGRID) [PMID 32296183]; CD74 (BioGRID) [PMID 33961781]; RSPH14 (IntAct/BioGRID) [PMID 28514442, 33961781]; RSPH3 (IntAct/BioGRID) [PMID 25416956, 31515488, 32296183]; SPA17 (IntAct/BioGRID) [PMID 26186194, 28514442, 32296183, 33961781].
ROPN1L is in a complex with CFAP206 (IntAct) [PMID 14681455, 23993197, 25473808, 33852348, 34871179, 36355624 and 1 more]; CYB5D1 (IntAct) [PMID 14681455, 23993197, 25473808, 33852348, 34871179, 36355624 and 1 more]; DNAJB13 (IntAct) [PMID 14681455, 23993197, 25473808, 33852348, 34871179, 36355624 and 1 more]; DYDC1 (IntAct) [PMID 14681455, 23993197, 25473808, 33852348, 34871179, 36355624 and 1 more]; DYNLL2 (IntAct) [PMID 14681455, 23993197, 25473808, 33852348, 34871179, 36355624 and 1 more]; IQUB (IntAct) [PMID 14681455, 23993197, 25473808, 33852348, 34871179, 36355624 and 1 more]; NME5 (IntAct) [PMID 14681455, 23993197, 25473808, 33852348, 34871179, 36355624 and 1 more]; RSPH1 (IntAct) [PMID 14681455, 23993197, 25473808, 33852348, 34871179, 36355624 and 1 more]; RSPH14 (IntAct) [PMID 14681455, 23993197, 25473808, 33852348, 34871179, 36355624 and 1 more]; RSPH3 (IntAct) [PMID 14681455, 23993197, 25473808, 33852348, 34871179, 36355624 and 1 more]; RSPH4A (IntAct) [PMID 14681455, 23993197, 25473808, 33852348, 34871179, 36417862]; RSPH6A (IntAct) [PMID 14681455, 23993197, 25473808, 33852348, 34871179, 36355624 and 1 more]; RSPH9 (IntAct) [PMID 14681455, 23993197, 25473808, 33852348, 34871179, 36355624 and 1 more].